dna packaging
Homo sapiens, Harmonizome dataset GO Biological Process Annotations 2015

Any process in which DNA and associated proteins are formed into a compact, orderly structure. (Gene Ontology, GO_0006323)

Link: http://amigo.geneontology.org/amigo/term/GO:0006323
Set type: biological process

Genes (34):
ACIN1, AIFM1, AKAP8, ASH1L, CDCA5, CDK1, CHMP1A, DFFB, ERN2, GPER1, H1-7, HAT1, HMGA2, KAT6A, NAA10, NCAPD2, NCAPD3, NCAPG, NCAPG2, NCAPH, NCAPH2, NUSAP1, PHF13, PRM1, PRM2,
SMC2, SMC4, SRPK1, STRA8, SYCP1, TENT4A, TOP2A, TSSK6, TTN
